Massive Tremor
Homo sapiens, Enrichr library DisGeNET

Set type: genes associated with a disease
Resource: https://www.disgenet.org

Genes (9):
ACHE, ADRB2, CHRM4, TRH, SCN8A, HTR1A, CYP2D6, ADORA2A, ATP7A
